Kinase: MTOR (mechanistic target of rapamycin kinase)
Species: Homo sapiens
Database: KEA3, The Kinase Library library
Content: substrates predicted from peptide-array kinase motifs

Predicted substrates (730):
AAK1, ABCA2, ABI2, ABLIM3, ACAP1, ACBD3, ACD, ACIN1, ACO1, ACSL4, ACYP1, ADAM19, ADAT3, ADD1, ADD2, AEBP2, AFAP1, AFTPH, AHNAK, AIDA, AJUBA, AKAP12, AKAP8L, AKIRIN1, AKT1,
AKT2, ALKBH5, AMOTL1, ANAPC1, ANKLE2, ANKRD13D, ANKRD34A, ANKRD34B, ANKS4B, ANO2, API5, ARFGEF2, ARFGEF3, ARHGAP22, ARHGAP25, ARHGAP35, ARHGAP45, ARHGDIA, ARHGDIB, ARHGEF16, ARHGEF17, ARHGEF19, ARHGEF3, ARID3A, ARID5A,
ARMCX2, ASB1, ASCC2, ATAT1, ATN1, ATXN2, ATXN2L, ATXN7L2, AVPR2, BACE1, BAG6, BANP, BAZ1B, BBC3, BCAS3, BCL11B, BCL2L11, BCL7C, BCL9L, BCLAF3, BCOR, BEGAIN, BEST3, BICC1, BLTP1,
BLTP3B, BRCA1, BRF1, BRPF1, BRSK1, BRSK2, BTBD7, C2CD2L, CABIN1, CABLES1, CACNA1H, CAD, CAMKK1, CAMSAP3, CAND1, CARD9, CASC3, CASP2, CAST, CBARP, CBLB, CBX6, CCDC120, CCDC137, CCDC187,
CCDC51, CCDC86, CCDC88B, CCDC97, CCM2L, CCNL1, CCNO, CDC42BPA, CDC42BPB, CDC7, CDCA7, CDK12, CDK5R2, CDKN2AIP, CDT1, CEBPE, CEBPZ, CELSR2, CEP131, CEP164, CEP170B, CEP85, CEP89, CERK, CGNL1,
CHAF1A, CHAMP1, CHD4, CIC, CIRBP, CLCC1, CLCN2, CLPB, CNOT10, CNOT12, COASY, COL12A1, COL14A1, COL1A1, COL4A2, COL4A3, COL7A1, CREBZF, CRTC1, CRTC2, CRTC3, CRY2, CTNND2, CTR9, CUL9,
CUX1, CWF19L2, DAB2, DBN1, DBP, DCAF10, DCLK2, DDHD1, DDN, DDX1, DDX21, DDX51, DENND1C, DENND5A, DGKD, DGKQ, DIAPH1, DIDO1, DISP2, DLC1, DLGAP1, DLGAP4, DMD, DMTN, DMXL2,
DNAAF2, DNAJC30, DNMT1, DNTTIP1, DOCK4, DOK7, DROSHA, DST, DTNA, DUT, DYNC1LI1, DYNC1LI2, EEF2K, EFNB3, EIF3A, EIF4ENIF1, ELFN1, EMILIN1, EML4, EN1, ENDOV, EPN1, EPPK1, ERRFI1, ESYT2,
ETS2, EVC, EVPL, FAM117A, FAM117B, FAM193B, FAM89B, FAT2, FBF1, FBRSL1, FBXO42, FBXO46, FBXW7, FCHO1, FEN1, FEZ2, FGA, FGD6, FHIP1B, FKBP4, FLNA, FLNC, FOXC2, FOXJ2, FOXK2,
FOXO3, FRYL, GAB1, GAK, GAL, GALE, GAS2L1, GATA1, GDI2, GEN1, GIGYF2, GJA1, GLCCI1, GLIS2, GMIP, GPX1, GRIP2, GSE1, GSPT1, GSTA1, GSTA2, GSTA3, GTF2E2, HACD1, HADHA,
HASPIN, HAUS6, HCN4, HDGF, HDLBP, HECA, HECTD1, HIVEP2, HLA-A, HLA-B, HMGCS2, HNRNPA2B1, HNRNPA3, HNRNPM, HOXD11, HSPA12B, HSPB1, ICAM3, ICE1, IGHMBP2, ILF3, INAVA, INKA2, INO80B, INPP5E,
INVS, IQSEC1, IRS1, IRS2, IRS4, ISL2, ITPKB, ITSN2, JAK1, JCAD, JMY, JPH2, KALRN, KANK1, KAT5, KAT6A, KAT6B, KCNAB2, KCTD8, KDF1, KIAA1328, KIAA1671, KIAA1755, KIF23, KIF26A,
KIF26B, KIFC3, KLF16, KLHDC7B, KLHL9, KLRG2, KMT2A, KMT2B, KMT2D, KNDC1, KRABD3, LAD1, LARP1, LCA5, LIMCH1, LIN28B, LMNA, LMO7, LRCH4, LRP4, LRRFIP1, LRRK1, LSR, LURAP1, LYST,
MADD, MANEAL, MAP1S, MAP2, MAP2K4, MAP7, MAP7D1, MAP7D2, MAPK6, MARK1, MARK2, MARK3, MARK4, MARVELD2, MAST2, MAST3, MAST4, MBD1, MCTP2, METTL2A, METTL2B, MEX3A, MGMT, MIA2, MLXIP,
MPHOSPH10, MPLKIP, MPP2, MRPL24, MRPS28, MRTFA, MSL2, MTA3, MTCL1, MTHFSD, MTUS1, MTX1, MYCL, MYH14, MYLK, MYO9B, MZF1, N4BP3, NAB2, NAV1, NAV3, NBEAL2, NCF1, NCKAP5L, NCOA2,
NCOA5, NCOR2, NDE1, NEB, NECAB2, NEK1, NEO1, NET1, NF1, NFATC1, NFATC2, NFATC2IP, NFATC3, NFATC4, NFIC, NFIX, NHSL3, NIPBL, NISCH, NKD2, NKRF, NOC2L, NOLC1, NOTCH3, NOTO,
NR2F6, NR4A2, NSD1, NSD2, NUAK1, NUDT10, NUDT11, OBSCN, OGFR, OSBPL11, OTUD1, PABIR1, PACSIN3, PAK6, PARD3, PARD3B, PARD6G, PATJ, PATL1, PCDH1, PCIF1, PCNT, PCNX3, PDE3B, PDE4DIP,
PDGFRA, PEAR1, PELI3, PELP1, PERM1, PFKL, PFKP, PHACTR3, PHF20, PI4K2A, PIK3R2, PIP4K2C, PITX3, PKMYT1, PKP4, PLCH1, PLEC, PLEKHG2, PLEKHG3, PLPP6, PLPPR4, PLXNB1, PML, PNPLA6, POLR2A,
POLR3B, POM121C, POP1, PPFIA3, PPHLN1, PPM1J, PPP1R10, PPP1R13L, PPP1R14A, PPP1R16A, PPP1R37, PPP1R3B, PPP1R3D, PPP3CA, PPP3CB, PPP3CC, PPP4R3A, PPRC1, PRAG1, PRKAB1, PRKAG2, PRKCA, PRKCB, PRKN, PROSER3,
PRR14L, PRR36, PRRC2A, PRRC2B, PSD2, PSD4, PSTPIP1, PTBP1, PTBP2, PTPN1, PTPN6, PTPRU, RAB11FIP1, RAB44, RALGAPA1, RANBP10, RANBP2, RAPGEF6, RAPH1, RASA4, RASA4B, RASIP1, RASSF8, RB1CC1, RBBP6,
RBBP8NL, RBL1, RBM14, RBM15, RBMX, RBMXL1, RC3H2, RCSD1, RELB, RELL1, REM2, REV3L, REXO1, RGL2, RGL3, RGS3, RIC3, RIC8A, RIN1, RNFT2, RPAIN, RPRD1B, RPS6KA4, RPS6KB1, RPTOR,
RRAGC, RREB1, RRP1B, RSBN1L, RSF1, RSRP1, RTEL1, RTN3, RUNDC1, RUSC2, SAC3D1, SACK1H, SAMD14, SAPCD2, SARAF, SASH1, SATB1, SATB2, SCAP, SCARF2, SCX, SEC16A, SEC62, SESN3, SF3A2,
SGIP1, SGPL1, SH3BP1, SH3PXD2A, SH3PXD2B, SH3RF2, SHANK2, SHC1, SHKBP1, SHROOM2, SHROOM3, SIK1, SIK3, SIN3A, SIPA1, SIPA1L1, SIPA1L2, SLAIN2, SLBP, SLC12A9, SLC25A3, SLC45A4, SLCO4A1, SLF2, SLX4,
SMARCA4, SMG1, SMG7, SMTN, SNAPC4, SNAPIN, SNIP1, SNRK, SNTB2, SNX20, SNX33, SOBP, SON, SORBS3, SOX13, SOX15, SP140, SP7, SPEN, SPHK2, SRCAP, SRCIN1, SREBF2, SRRM2, SRSF1,
SRSF11, SRSF4, SSH1, STARD13, STK32C, STMN1, STON2, STRN4, STUB1, SUPT5H, SUPT7L, SUV39H1, SYNM, SYNPO, SYNPO2, SZT2, TACC2, TACC3, TANC2, TAOK1, TAOK2, TBC1D12, TBC1D5, TBC1D9, TBX18,
TCF20, TCF3, TCP1, TELO2, TENT4A, TESK1, TFCP2, TFPT, TGIF2, THRA, THRAP3, TMC8, TMEM169, TMEM40, TMUB1, TNFRSF11A, TNFRSF4, TNIP1, TNRC18, TNRC6B, TNS1, TNS2, TNS4, TONSL, TPR,
TPRN, TRIM65, TRIM9, TRIO, TRIP12, TRMT44, TRPC6, TRPS1, TSC1, TSC22D4, TUBGCP6, TUSC1, TUT7, TWIST1, UBALD2, UBE2I, UBE2S, UFL1, UHRF1, ULK2, UNC13D, UNK, UPK3BL1, USP1, USP21,
USP24, USP3, USP30, USP36, USP53, USP54, USP6NL, UTRN, UVRAG, VHL, VIRMA, VPS37D, WASHC2A, WASHC2C, WDFY4, WDR59, WEE1, WIPF1, WIZ, WNK1, WTIP, XRCC1, YAP1, YEATS2, YIPF1,
YTHDC1, ZBED4, ZC3H13, ZCCHC24, ZCCHC7, ZCCHC8, ZCWPW1, ZDHHC14, ZDHHC23, ZEB1, ZFPM1, ZKSCAN1, ZMYND8, ZNF217, ZNF385A, ZNF444, ZNF462, ZNF575, ZNF579, ZNF592, ZNF608, ZNF618, ZNF629, ZNF638, ZNF641,
ZNF687, ZNF696, ZNF704, ZNF775, ZNRF2
